Organism: Homo sapiens
Source: Harmonizome dataset Klijn et al., Nat. Biotechnol., 2015 Cell Line Gene Expression Profiles
Set type: cell line
Association: gene-cell line associations by differential expression of gene across cell lines
Measurement: gene expression by RNA-seq

High expression (784):
KLHL11, GOSR2, ZNF707, GMEB2, RSPH3, MROH1, FBXO32, RNF207, FRMD6-AS1, SAMD10, OSR2, TAB3, MAVS, PKD1L2, SPTBN2, PACSIN3, CENPB, NAA40, ITCH, SMARCE1, RYK, MIR939, PLD2, LOC100287290, ADCK5,
NMRAL1, CLBA1, YTHDC1, EPC1, CPSF1, PGAP2, ZNF592, PDE8A, TMEM139, CHST6, C6orf47, NRBP2, DAGLA, RECQL4, LITAF, PANK2, DIDO1, SCRIB, MIR937, C2CD3, PPP1R16A, MLLT6, NMB, HACD2, TASP1,
TNFRSF21, SBF2, PLCB3, WDR90, TRAF3, PDGFB, POTEKP, POLR2J2, TP53TG5, LOC100506518, PCNX3, SMC5-DT, STK3, FTH1, SIX4, CAV2, UPK3BL1, FNDC3B, BTBD6, RASSF7, TRIM56, SFMBT1, ILK, GATD1, SMURF1,
ITGB1, EHBP1L1, DNAJC5, NCOA6, CLMN, TONSL, FJX1, DDRGK1, TNS3, FOXH1, LDLRAD3, KIFC2, STK35, PEG10, AZIN1, LOC401068, SLC16A8, DISP2, SGSM2, CEP170B, TMEM67, MACROD1, JMJD1C-AS1, NFKBIA, POLR2J3,
DDX27, ZFTRAF1, EEF1D, NEK11, JMJD7, LOC728975, MRGBP, ZNF335, FZD7, HSF1, PIGZ, CSNK2B, MNT, SACK1H, TIGD5, SNORD12, ZMYND15, FRMD6, CCDC9B, MAPK15, PRKAG2, NHSL3, B4GALNT4, IGFBP3, EPS8L2,
FAM110A, CAB39, CTSH, GSTK1, DNAAF9, C3, LIPA, ZC3H3, MEIOC, NF2, WASH7P, MARK2, RNF141, GSDMD, GET4, CTSD, BCL9L, CISD3, KLHL36, ITPA, RHPN1, BAG6, ST3GAL1, ZDHHC5, CHMP4B,
SMAD1, PTPRA, KRT80, DHX35, LOC100128979, MUC4, PKP3, PUF60, SLC2A4RG, PCGF2, QTMAN, STAP2, ASXL1, ARHGAP27P1, NUP98, ALDH7A1, TOP6BL, RANBP17, ZNF133, FTCD, GNAQ, DNTTIP1, AUNIP, D2HGDH, BRF1,
PYCR3, OAT, RIPK4, IPO5P1, ARFGAP2, CRAMP1, FBXL6, SPNS2, C16orf46, LSR, DNM1, CBX7, NUDT22, LOC100506504, ATRN, PELI3, MESP1, MED24, LOC100287808, ERBIN, RGS9BP, RARRES1, CLCF1, SPIDR, PPP4R1L,
UBR5, DSTN, DNASE1, ANPEP, ARHGAP42, CCDC88C, SSH3, CDS2, LOC100132731, MAP3K14, JUP, CHKA, MRPL49, PKMYT1, LRATD2, MIEF2, PLEKHN1, TPD52L2, GBP1, ARHGAP39, SNORD12B, MRPS26, TANC2, INF2, FAM3C,
CPSF7, NAA60, AHCY, CXCL16, KCP, IKBKE, AMDHD2, LOC100506499, TTPAL, ACP7, LOC143666, TSR3, ABHD16A, NCOA3, IGFALS, GRB7, MGME1, RPS21, NUMA1, PCIF1, ADISSP, MIR4728, IQANK1, LY6G5B, RASAL2,
FANK1, PSMB3, WDR73, PCNA-AS1, VEGFB, LOC171391, LRRC14, C2CD2, PARD6B, OPLAH, IFITM10, LOC100287837, TLE4, LOC100505620, CYTH3, PSMF1, TBL3, STARD3, PLXNB2, PPDPF, PGAP3, MYL9, IVD, DPYD, WWP1,
TELO2, MCM8, MAML2, RGL3, IFT140, C20orf144, ARFRP1, LRRC56, RUBCN, MSH5, LHPP, SLX4IP, PPME1, CEMP1, ALS2CL, ERBB2, ABHD16B, SLC35H1, ASCC1, SLC33A2, FLII, PABPC1, SEC11A, SBNO2, SYS1-DBNDD2,
RPRD1B, PERM1, TRPT1, MIR590, ROMO1, SDHAP2, MIR1229, CMTM7, CASP2, MROH6, ICAM5, FAM227A, BOK, WNT9A, LOC100294341, LOC692247, FHIP1A, SLC2A11, TRMT6, CDCA5, ERGIC3, NLRC5, ZDHHC18, NR2F2, TM9SF4,
PLXNB1, ARL17A, CWC25, PCNA, MCRIP2, MIEN1, AFDN, NEDD9, PACS2, FAM86JP, KIF3B, STUB1, FBXW9, ZNRD2-DT, NXT1, DBNDD2, KIF1C, LACTB, SMC5, SAMD15, ZMIZ2, LRRC24, CCNO, ZNF696, ADAP1,
PADI2, LINC01465, SLC27A1, RBL1, EIF3J-DT, LOC100506753, ALDH1B1, RPS15AP10, RELB, RNF24, AHDC1, LZTS3, LDB3, SHARPIN, L3MBTL1, RBCK1, LMNTD2, MAP3K14-AS1, DOCK3, ZSWIM1, TRAPPC6B, ANKRD9, ACADVL, RBM12B-AS1, WWP2,
TRIP10, HOOK2, CTSV, TAPBP, ATAD2, CREG1, THBS1, LASP1NB, TMEM40, CCDC17, SP140L, TMEM186, ADSS1, GID8, KCNK6, ITPRID2, CARD10, ZNF839, SMG1, SNORA21, PRRC2A, AFG3L1P, OSBPL1A, CCDC186, PLEC,
NT5C3B, ATG2A, ZNF16, CNOT12, MOB3C, PUM1, COMMD5, LINC02901, MSLN, RIC8A, MIR106B, C8orf82, ARHGEF17, SLC20A2, JMJD7-PLA2G4B, OTUD6B-AS1, UBTD1, PNN, HLA-F, VPS37C, GREP1, NRAV, MIR23AHG, FAM120AOS, MSH5-SAPCD1,
CHTF18, TGM2, CLDN4, UBN1, MOK, TNNC1, MGAT4A, CELF1, RHBDF1, PDLIM5, NYNRIN, CSNK2A1, RELA, PATL1, AMOTL2, MED1, RASAL2-AS1, SLCO3A1, CHAD, SRF, SART1, PSMD3, SIGIRR, DCDC2B, PLEKHM1P1,
GANAB, VIRMA, ARRDC1, PSMD6-AS2, ACCS, CNN2, SNORA59A, RAD21-AS1, RPL23, ROGDI, CYP1A1, TRMT61A, ITGB4, GLI4, MAP4K2, ABI3BP, DRAP1, CDH26, CREBBP, RHOT2, SELENOH, AGO2, MRPL33, DUSP8, RAP2B,
TRNAU1AP, NPAT, SYS1, DENND6A, TTLL5, DNAJB7, TLR6, PHLDB3, SLMAP, LOC100129215, ANTKMT, TJP2, SYTL1, GTF2I, MIR922, CORO1B, SNX5, DMAC2L, PRKRIP1, JMJD1C, CYRIB, STARD13, HUWE1, NECAB3, SIM2,
ARFGEF2, SLC9A8, CFAP157, CFAP69, SOX13, ZFP91-CNTF, EIF6, EIF3F, ATP6V1C1, TMED10P1, TTC7B, BCAR1, MYO18A, BCAR3, NR2F6, CRPPA, NUDT16, SLC2A12, ZYX, MRTFB, CCNYL1, TICAM1, HELZ2, PAQR4, KIAA1671,
ZFPL1, LAMA5, SMURF2, SAC3D1, PTPMT1, MINDY2, CACHD1, CD151, ALPK3, AKAP13, ITGAM, SULF2, PTRH1, PACS1, SLC37A2, IKBKE-AS1, LOC100287497, NDRG3, GOLGA2, SNORD99, ZNF213, GFUS, KLC3, LOC642236, FER1L4,
FRAS1, ESRP2, NUMB, PPP1R13L, TNK2, SNORD86, UBE2E2, LOC100131262, MYD88, OGFR, TMEM223, ST14, TMEM44, PPP1R3D, LOC100506321, RAB43, POFUT1, MAP3K11, EPOP, VPS28, UBXN1, MIR2110, TRAF7, TGFB2, C11ORF48,
ZDHHC23, TEF, NEK8, RCC1, TEAD3, HTATIP2, TULP4, ANKRD13D, LOC100506282, TSC22D2, PDP1, EHD1, KCTD11, FXYD5, LOC100630923, PSEN1, CHRNA10, SCYL1, PLK2, PPP1R35, MIR4653, NCOA2, LGR4, PSMA3-AS1, GTF2F2,
PRO0611, BAIAP3, DNAJB12, HAP1, CLDN20, SNORD57, MTA2, PTDSS1, ARVCF, TGIF2, MGAT4B, EZR, RB1CC1, SAV1, ESRP1, GSS, DUBR, PTPRK, MIR1304, NANP, SH2D3A, CARHSP1, TMEM256-PLSCR3, RALY, RALGAPB,
SMYD4, IRAG1, MYO1C, NCOA5, NOP56, TMC5, ZFAT, PRPF6, TRAF4, ESF1, SCAND2P, BBLN, ZNF462, HMGN1, ARHGAP27, MYH16, GCNT7, ACP2, UNC93B1, ZNF212, SDCBP2-AS1, LOC100129046, HRAS, AFAP1L2, PLEKHA7,
LOC100288069, ANKRD19P, ARFGEF1, MGARP, RRS1, EFNA5, ANXA3, CCDC120, ZNF623, TYW2, RPSA2, DCAF6, ANO9, ABHD11, LOC729603, LOC100129104, FGD6, HYCC2, E2F1, ZNF341, NFKBIE, TTI1, C10orf55, RNF224, CYP2D7,
MTG2, POLR2G, GFOD2, LPAR2, PIGQ, SPSB3, SNRPB, FRMD8, PLAU, STK11, CDC42BPB, SNORD119, POLR2J4, ANKRD27, TTC12, WDR20, PIEZO1, IQCE, PSMB10, ASAP1, CLIP4, ZFYVE21, TALDO1, PIN4P1, JMJD8,
TTLL3, SPON1, NRDE2, PET117, CAPN1, STAU1, IDH3B, KANSL1-AS1, SPG7, PIGU, COQ6, SAMD4A, PTPN23, INPP4B, FBXL8, HLA-J, ZNF252P-AS1, RAD51-AS1, PLSCR3, TIPARP, TUSC2, MIR3610, GK5, C11orf68, CHKB,
ZSWIM4, CNKSR1, TPM1, TNFRSF12A, IFIT2, ATXN7, MEAK7, LHX4, PAX8, TECPR2, NSFL1C, SNORD17, LEKR1, CIAO3, SNORD5, DHRS11, GPAA1, DNAJB6, LRRC8E, TMEM230, RGL2, CCDC85B, DHRS1, GNRH2, PTPN21,
SF1, CDC42BPG, INAFM2, ZNFX1, TSC2, CCS, ORMDL3, MINK1, EPB41L1, ARL4C, ZFP91, TP53, TEN1-CDK3, PTGES2, OXTR, SERHL2, LRRC37A2, CCDC102A, ZGPAT, RABGEF1, SCD5, CHD2, LOC100289511, VSIR, ROBO1,
WNT5B, SYCP2, PRSS23, RAI1, LOC100130428, MCIDAS, SPDYE1, OTUD4, SAP130

Low expression (786):
FKBP7, FGGY, SNAPC3, LYSMD1, ECH1, TFEB, PDE2A, TOMM40L, NR1I3, SNRNP27, FMO5, AOC3, OVGP1, ACACB, ASH2L, G6PC3, BLVRA, LOC646778, PRKACB, LETM2, EEIG2, NSL1, LRRC8C, COXFA4, HEXA,
TRAF5, RGS2, COMMD1, SNHG28, UNC13A, NLRC4, GTF3C6, RAB18, SHF, KSR1, ANG, PRPF18, MAP2K6, DISP1, SUCLG1, TTC33, BRF2, CD14, PRPS1, CCDC127, SLC4A8, TMEM164, STK17B, RPL17-C18orf32, MSH4,
C12orf75, PIP4K2A, SARNP, DNAJC1, ACADM, CELF6, LINC01547, ISCU, ATF7, VBP1, SNHG33, PSMD10, UBXN8, ZNF622, CHMP7, NDUFA12, THAP2, PPP3R1, LPCAT1, VPS37A, DUSP11, LILRB3, MAN1A1, TK2, PXYLP1,
WASHC4, RAB10, TSPAN5, KCTD6, DTX3, ZMYND12, LNX1, STAMBP, GLMP, MIP, HS1BP3, BTBD9, TSC22D3, TLE3, DDX1, ACYP2, TTI2, CCT7, ASNS, DCAF4L1, GPR75-ASB3, HOMER2, XPOT, VDAC3, ADGRA2,
KLF9, VPS33A, PGK1, CEBPA, THAP1, PAG1, GDPD5, ANKRD6, CAMK2B, MFF, MRPL42, GABBR1, NEU1, APLN, TBXAS1, C1QL4, MARS1, ATF1, ZNF747, PRIMPOL, CD99L2, GPR155, RIMOC1, LSM1, PHGDH,
RNF122, MASTL, VWA5B2, RSRC2, LNPK, ZNF248, GPATCH11, DESI2, COPZ1, SMAD9, KRAS, ZNF37A, ASB3, RBAKDN, LEPROTL1, ARMCX6, KCNN1, TMEM131, GALNT1, SLC1A1, FAM8A1, NKAP, LMBR1L, NARS1, YME1L1,
SH3GLB1, PPM1B, CCDC149, ANKRD37, GRIK5, WDCP, GSR, TEX56P, HAX1, ID2-AS1, ITPKB, ARMCX3-AS1, APOE, PLXNA2, PCNP, NECAP1, ZNF271P, ATG4A, ACBD5, SELENOF, PREB, TLCD5, RPS27, ETFRF1, PARP6,
SLC35D1, C1orf21, ASB8, ABCA1, SDE2, TNIK, LGALS4, SLC31A1, IER3IP1, MPZ, DCAF7, CFAP58, R3HCC1, ATG4C, CEBPZOS, GTF2A2, MAP3K12, TNFSF13B, NKD1, MAPRE2, DRC8, AGPAT4, EGF, SNORD58B, TNFRSF10C,
ARHGEF12, ECI2, CDC37L1, SLC17A7, ZNF385A, INO80C, COMMD3, AXDND1, MOSPD1, UBE2N, VEGFA, GLO1, EIF4EBP1, ERLEC1, ZBTB39, AGA, HAPLN3, ANAPC5, CCDC77, SPCS3, GSTM2, PHC1, TRMT1L, STON1-GTF2A1L, RANBP6,
VAMP4, NSUN6, TBC1D15, RPL41, CASP3, ARL1, AAAS, CD27-AS1, IDI1, AOC2, KCNE2, LRRC74BNL, BRAP, TCEAL8, TMEM242, KLRG1, TXNL1, RXYLT1, MSN, LAG3, MRPL19, PSMD14, CEP112, MRPL35, SPRED3,
PROZ, EEPD1, CERS4, KIF21B, CCDC126, DCTN4, GDI2, CA14, CDC7, DNAJC12, EDARADD, CES3, TARBP2, CCPG1, XKR9, RAB36, TNNT1, SMAD7, SLC35F6, B4GALT6, SLC4A5, SEC61A2, CD72, RACGAP1, TGFBR3,
GAPDH, MROH7-TTC4, TNKS, RAB1A, RAB38, SRBD1, KAT6A, ZSCAN26, RASA3, ASPRV1, RPRD1A, ZFYVE28, MRPL51, METAP2, SLC35A5, LOC100132272, POLR3D, ABHD10, ELMOD2, PDCD7, MED21, CHRNB2, HSPA12A, COQ5, FOXP1,
GPN3, SYNE1, EMILIN1, ARL2BP, MORF4L2, YIPF4, SLC51A, ZNF24, KIF5B, COMMD3-BMI1, RBM20, PIGF, FAABTP, CDKN2AIP, AMH, USP39, TSNAX-DISC1, ARHGAP31, BOLA3, SRD5A3, FRG1, WDR41, LTBP4, TRIM54, CSF1,
AMMECR1, RCBTB2, UPRT, INKA2, CMTM3, EIF2AK3, RNF14, TRAPPC11, ZNF438, PREPL, KDM3A, ELMOD3, RP2, TBL1X, ZBTB33, DNAAF4-CCPG1, TNS1, DOCK11, RNF170, SYCP3, PDP2, TTC4, GSTM1, PYROXD1, PPHLN1,
TEAD2, DISC1, THUMPD2, NKD2, CSRP2, CCT4, RPL17, POLB, SLC39A10, AKAP7, CEBPZ, CRADD, CCT2, GMPR, PRKRA, ARMCX3, MTMR7, TRIAP1, GCFC2, SLC25A46, C18orf32, ANGEL2, TACC1, DNAJB4, VPS54,
ATRAID, OSBPL8, FAM43A, RBM41, NRCAM, ELOVL6, ACTR2, SLC25A3, GNAI2, DPY19L1, PLEKHH2, PCBP2, KRR1, C12orf57, FBH1, CERS2, PRRC1, PTMS, STXBP4, ETNK1, NDUFA8, YWHAQ, WNK1, TMT1B, PPP2CB,
SHOX2, CHPT1, CLEC2D, GATC, RIC8B, MFGE8, RHOBTB1, UBE2Q1, ACP1, ZCCHC10, ATP5F1C, TSPAN14, LPGAT1, CLGN, MRPL32, COX7A2L, DCTN6, NSMCE3, KLHL42, RNF41, JAK2, EEA1, C18ORF21, ZDHHC1, NIBAN1,
LOC90784, CEP120, DGUOK, SKA1, VWA5A, ASNSD1, SRP68, TSPAN7, FUZ, ITGA5, TSLIG3A, CALCOCO2, DNAH6, BORCS7-ASMT, KLF12, HDDC2, DNAJC18, RECQL, UGP2, KIF26B, FBN1, TRAM2-AS1, CCNDBP1, NEDD1, KLHL20,
SMAD4, PDE8B, PLPP3, CLK3, TIMM21, CPEB4, ZKSCAN3, CRIPT, CAND1, TMCC2, MFAP3, LLPH, OSBPL6, GRK5, DCPH1, EIF2B3, ATP2B4, HSD17B6, ZNF561-AS1, TENT5C, TTC23L, SATL1, BBS7, ZNF189, STON1,
APOOL, MCTS1, SSR4, AVIL, SUB1, NDUFA1, PPP3CC, STK38L, PLRG1, RNF138, SUPT7L, RLIG1, NDFIP1, DNAJC9-AS1, ELP3, ARL5B, HAUS3, YAF2, CCNP, NUCKS1, CA9, ZNF697, NCOA4, SNX17, TMEM263,
FAT1, NTMT1, ATP9B, TSPOAP1-AS1, PPP4R3B, MAK16, VANGL2, SAMD13, PEX12, TGFBR1, ZNF397, PLPP1, LOC100652999, POLR2M, GREB1, TMEM121, RBBP5, LPIN1, FRY, NECTIN1, M6PR, CHAC1, DNAJC14, BLOC1S5, IDI2,
WDR37, MAPRE3, EGLN1, SAMD14, SLC39A8, ARHGEF25, MORC4, VRK2, TMCO1, ST3GAL2, PTPN7, DDIT3, MTX2, JMJD6, TBCEL, ENTPD4, EIF1AX, SLC7A8, KIDINS220, CCDC25, SLC3A1, PFDN2, WAC, SNTB1, SLC39A6,
B3GNT9, GEMIN6, ACOX2, NT5C1B-RDH14, FAM20A, RASSF2, GNG4, APPL2, ATP5F1B, CEP57L1, KLHL13, TSPAN18, FOXD2, ABCC11, MAP3K13, PHF6, GARS1, ST3GAL5, FAM135A, SYNE3, AP3M2, PALD1, DYRK4, CEP85L, BMI1,
RAPGEF5, UBE2J1, FAM241A, RGS5, ACER2, SLC7A2, STAM, CUEDC2, RNF34, SCG5, GCSHP3, SH3PXD2B, UBAP1L, ACER3, ERI1, DCTD, DHX40, METTL25, EXOC8, POLN, LTAP1, PLAGL1, HMMR, LIMS1, LOC100506985,
ADO, SEC22B, B3GNT1, TIMM17A, AMZ2, TCEAL9, RHBDD1, SSR1, CRSP8P, COPS8, PAPOLG, ADGRB2, COL5A1, CNIH3, CDC5L, SUV39H2, RAB21, PLCE1, IDI2-AS1, LRP2BP, LAMP2, WIPF1, BLOC1S6, IRAK4, RCBTB1,
CDC42EP4, TMEM117, RCAN3, EIF4E3, MRPS30, DR1, GTF3A, SEC62, MTRNR2L2, DOCK10, IQGAP2, MIR4321, TSPAN3, FBXO11, CFAP97, MTIF2, EMILIN2, ANKRA2, SPAST, NDRG1, PLGRKT, NFU1, SLC44A4, VPS35L, PLEKHG4,
MEIS3, ADPRHL1, ID2, MIR616, ATG12, NEIL3, RND1, LMCD1, LIN9, CCDC50, ABCB10, CCDC117, SIDT1, RBM17, MSRB2, CGNL1, GPER1, CALM2, LOC100506674, CCDC59, HSBP1, PLXNC1, CPS1, ITGA7, L3MBTL3,
ATP6V1G1, MTMR9, CD27, HEY1, AGPAT1, WFDC21P, RNF187, ZNF805, LSM10, TERF2, SCRN3, BANP, C18orf54, ZEB1-AS1, LAMTOR5, ATP7A, APPBP2, PCDHB10, APOC1, CHCHD5, S100PBP, SHMT2, MTX1, MORF4L2-AS1, BAG4,
HAUS6, PTPRE, CDKN1C, SLC30A6, PPP2R2A, BRIX1, FNTA, CADPS2, LCLAT1, ZBTB9, RRAGA, EIF2B1, GM2A, SYNPO, NDUFAF4, TAF7, DHX58, PRAF2, NDUFA9, USP38, ATP6V1G2, PJVK, MINDY3, KATNAL1, SHQ1,
TOMM20, SHC4, TIA1, DCTN2, GOSR1, REM2, PLXND1, PA2G4, IFT46, MCUR1, LINC00847, SLC22A23, MAPK9, RAI14, SEC23A, XTBD1, POU6F1, ATP8B2, GAB3, POLK, UFSP2, TIGAR, SUPT4H1, GRB10, SF3B6,
RPLP0, YARS1, EMC7, SARS1, GYG2, POFUT3, HCFC2, SLC25A43, RAN, MYH15, RAD51C, BST1, TMBIM6, BMERB1, DZIP1L, ACBD3, MCPH1, CREB3L1, ZNF785, NOX1, CKAP4, STPG1, MTPAP, EML6, GMNN,
ZIC2, TTLL7, OSTM1, ITPR1, RGS16, RNF125, FDPS, OXCT1, KPNA2, MAGOHB, SNX10

Gene list: SNU-216
Gastric cancer cell line. (BRENDA Tissue and Enzyme Source Ontology, BTO_0004988)
